Organism: Mus musculus (genes given as human orthologs)
Source: Harmonizome dataset MPO Gene-Phenotype Associations
Set type: phenotype
Association: gene-phenotype associations from phenotyping studies of knockout mice
Measurement: association by various assays depending on phenotype

Genes (20):
VANGL2, ALDH1A2, HOXA1, EYA1, TFAP2A, ECE1, FGF19, VEGFA, EDNRA, TBX1, TGFB2, CRKL, SEC24B, PAX3, CHRD, CITED2, GBX2, FBLN1, PLXND1, KAT6A

Set: aberrant origin of the right subclavian artery
the right subclavian artery arises from an atypical location on the aortic arch or the proximal descending aorta (Mammalian Phenotype Ontology, MP_0010465)
Link: http://www.informatics.jax.org/searches/Phat.cgi?id=MP:0010465
